# Echovirus E25 VP4

Organism: Homo sapiens
Source: Enrichr library Virus-Host PPI P-HIPSTer 2020
Set type: human proteins that interact, or are predicted to interact, with a virus or viral protein
Resource: http://phipster.org/

Genes (23):
ACTA1, ACTB, ATM, B2M, CMAS, CUL3, EGFR, FYN, GRB2, HLA-DMA, MSN, NMT1, PFAS, RAD23B, SQSTM1, SRC, STAT1, STAT3, SUMO1, TUBB, UBC, UBD, VCAM1
